Organism: Homo sapiens
Source: Harmonizome dataset CCLE Cell Line Proteomics
Set type: cell line
Association: gene-cell line associations by differential expression of genes across cell lines
Measurement: protein expression by mass spectrometry

Genes (334):
PTEN, C2orf69, EDEM2, PDZD8, MYG1, SIRAL1, SOD1, PTGR2, SPAG7, RAD51AP1, RBBP9, RAD51C, TIMM8A, FHL3, RBM38, ZFYVE27, BKGD, AGL, WDR37, RIPK1, HERC4, TMEM65, CASP8, PRKCSH, AFP,
RABGGTB, C12orf57, D2HGDH, COX14, SLC8A1, RNF220, DDAH2, CHTF8, CPLX2, UBR2, GLCE, MAP4, ARPP19, VLDLR, PCNP, CDV3, MACF1, ZNF512, BLVRA, ACADM, EPS8L1, SYNJ1, PHB1, SOX9, TAB1,
CHURC1, SNX15, THRAP3, CEMIP, DOCK11, SGTA, KIAA0586, STAT5A, PRKRA, EHBP1, UBE3C, SGCE, SEC11C, CNOT10, CLTC, SRRT, MIER2, MAP3K7, SERPINB8, RAP1GAP, FNBP1L, BROX, TP53BP2, CBLL1, DNAJC2,
WDR41, PSMD3, BTBD1, TICRR, MAD2L1, MYO18A, PFDN2, MAGEA2, SYF2, REXO2, DDX17, SASH1, PLOD3, TUBGCP6, MSRB3, NAA50, SNTB1, UVRAG, DOCK1, GTF3C4, KDSR, SNU13, AIFM1, RFX7, CORO2B,
TANC2, SMARCD2, RIOK3, CD99L2, HNRNPL, NOP2, MIEN1, ACBD6, YBX3, EVL, GALNT14, CLCC1, MED12, UPF1, DES, ZNF207, TJP1, ANKFY1, RCAN3, WDCP, WDR70, PIN1, TAGLN3, TUSC2, SEC24B,
DKK3, POLR1E, STT3B, NUDT15, EIF3E, RAP1GDS1, EIF3J, NKX2-1, LYPLA2, RPA3, NDRG2, PLIN2, RAB20, UBXN2A, ARFGAP3, PJA2, TIMM17A, APAF1, ANP32B, GRPEL2, ELP1, IFT70A, MSH2, STX12, DCLK3,
CTSB, RBBP7, BOLA1, ATP5F1D, NUDT5, CLSPN, CUX1, ADIPOR1, TUBGCP4, FERRY3, FLII, BIRC6, LEPROT, IMPA1, PFDN4, IDI1, GPX4, ATP5F1A, ANXA6, NFKBIA, DDX42, RAB5B, NTAQ1, NUDT3, EFNA5,
DUS2, TAF1C, ANP32E, TFB2M, SUPT5H, IFT56, GANAB, CZIB, ATG5, RTF2, TSG101, SH3D19, SMNDC1, TRADD, NKRF, TNFRSF21, CTDSPL, TTC27, GFM1, CWC25, GPBP1, AAR2, PSMC2, KCTD13, FZD7,
S100A4, GSTCD, MTRF1L, UAP1L1, KRT1, ANP32A, COG8, FBXO6, ANKRD26, PPP4R3B, TTC9, TIMM10, GTF2B, ANKH, CTR9, WDR53, RUBCN, IFT54, DDX47, ILRUN, DAP, CLK1, AZGP1, TBC1D24, QRICH1,
ARHGEF5, FOXJ2, UBE2E1, MTMR3, ISCA2, TFE3, GPATCH1, NDUFAF5, WDHD1, GNB1, SCD5, FARSB, GAPDHS, AKR1A1, SURF6, TRABD, UBAP2L, SORD, JDP2, ISYNA1, CMPK1, CLPB, MRGBP, PHF14, PA2G4,
SND1, PMVK, HMMR, YOD1, LMAN2, P4HA1, PTPRF, PARVB, COMMD10, STAU2, WIPF1, MACO1, VWA8, HDGF, ACP1, FANCA, CALCOCO2, HAUS1, TBC1D22B, FAIM, PIBF1, AKAP8L, RNASEL, ST3GAL4, CCT6A,
PCNA, CARHSP1, ABCB1, TRIM25, VAMP8, FOXK1, SNAPC2, KHDC4, CAPZA2, CCDC6, PNPT1, USO1, AK1, RBPJ, RSRC2, GFOD1, MPV17L2, PRRC1, MYO1D, GNAS, LRRFIP1, GSTO1, PHF20, KRT81, CLTA,
TMED9, ALG5, ZNF91, CCL14, AP1M1, TANGO2, HINT1, SHROOM2, SIX5, DDHD2, CCDC93, TNIP1, YARS2, MON1B, PCGF6, TRMT112, SASH3, ACTR2, NEMF, GALK2, LYSMD1, TTC1, HDHD3, SLC26A2, ANKRD46,
LSM12, SERPINB4, MAD1L1, FOCAD, HSPA9, DENND1A, CYSTM1, HNRNPH3, NAE1

Gene set: HSC4_UPPER_AERODIGESTIVE_TRACT
Oral Cavity Squamous Cell Carcinoma cell line (Cancer Cell Line Encyclopedia)
Link: https://depmap.org/portal/cell_line/HSC4_UPPER_AERODIGESTIVE_TRACT
